# GUCY1B1 (guanylate cyclase 1 soluble subunit beta 1)

Organism: Homo sapiens
Source: GTRD 20.06
Method: at least one ChIP-seq meta-cluster of the factor in the promoter, -1000 to +100 bp from the transcription start site

Bound genes (752):
AASDH, ABCF1, ABHD10, ABT1, AC007663.3, AC008443.4, AC008734.2, AC008738.1, AC008764.6, AC009403.2, AC012313.7, AC022916.1, AC025262.1, AC051619.8, AC068205.2, AC069185.1, AC073896.4, AC080013.5, AC084082.1, AC087388.1, AC091271.1, AC108134.2, AC112907.3, ACTMAP, ADCK1,
ADNP2, AFF1, AFF4, AFF4-DT, AFTPH, AGBL5, AGBL5-AS1, AHDC1, AJ003147.1, AJ003147.2, AK5, AL023803.3, AL031665.2, AL035427.1, AL118558.3, AL139099.4, AL354919.2, AL445307.1, AL627171.1, ALDH4A1, ALG1, ALOXE3, AMDHD2, ANAPC5, ANG,
ANK2, ANKMY2, ANKRD12, AOPEP, AP5Z1, APEX1, APOO, ARL6IP6, ARPC4, ARPC4-TTLL3, ASB7, ATAD2, ATG101, ATG13, ATG3, ATP6V0B, ATP6V0D1, ATP6V0D1-DT, ATP6V1C1, ATP6V1G1, ATP6V1H, AURKAIP1, B4GAT1, B4GAT1-DT, BAG5,
BASP1, BAX, BCAR3, BCL6, BCYRN1, BET1L, BIRC2, BIRC5, BLOC1S1, BPGM, BRF2, BSG, BZW1, BZW2, C10orf90, C10orf95-AS1, C19orf47, C2orf42, C4orf36, C6orf62, CACUL1, CAMKMT, CATSPERD, CCDC107, CCDC174,
CCDC184, CCDC43, CCDC82, CCDC97, CD83P1, CDC37L1-DT, CDC45, CDCA3, CDCA7L, CDIPT, CDIPTOSP, CDK16, CDK4, CDK8, CDKN1B, CENPN, CEP162, CEP192, CEP290, CEP95, CEPT1, CFAP418, CHEK1, CHERP, CIAO3,
CIT, CIZ1, CLCN6, CLCN7, CLEC16A, CLN3, CLPP, CLPTM1, CLTC, CLU, CMC2, CNIH2, CNKSR3, CNOT11, COA5, COA8, COMMD6, COMMD8, COMMD9, COPS7A, COQ10B, COX4I1, CPED1, CPSF2, CRLS1,
CSGALNACT2, CSNK1D, CTNNBL1, CTNS, CTSA, CUEDC1, CUL2, CUTA, CWF19L2, CYB5D2, CYCS, CZIB, CZIB-DT, DAAM1, DAP3, DCAF8, DCLRE1C, DDI2, DDX23, DDX5, DDX54, DGAT2, DGAT2-DT, DGCR6L, DHX35,
DLAT, DLD, DMAC2L, DMXL1, DNAAF3, DNAAF5, DNAI7, DNAJB1, DNAJC13, DNAJC19, DNAJC8, DNAJC9-AS1, DNTTIP1, DOHH, DOK1, DPH5, DPH5-DT, DPP9, DPY30, DRAM2, DSCC1, DVL2, DYM, E4F1, EED,
EEF1D, EEF1G, EEF2, EFCAB7, EFHC1, EID2B, EIF3B, EIF3D, EIF3K, EIF4A2, ELP3, EMC8, EMP1, ENC1, ENSG00000120709, ENSG00000144455, ENSG00000156273, ENSG00000182912, ENSG00000184220, ENSG00000204709, ENSG00000214900, ENSG00000215067, ENSG00000224157, ENSG00000224647, ENSG00000227540,
ENSG00000228624, ENSG00000230530, ENSG00000231304, ENSG00000235084, ENSG00000237301, ENSG00000238045, ENSG00000249494, ENSG00000250222, ENSG00000253582, ENSG00000255507, ENSG00000256206, ENSG00000256500, ENSG00000256861, ENSG00000258311, ENSG00000259060, ENSG00000259171, ENSG00000259522, ENSG00000260101, ENSG00000260729, ENSG00000260778, ENSG00000261067, ENSG00000261348, ENSG00000261420, ENSG00000261431, ENSG00000261832,
ENSG00000262304, ENSG00000263682, ENSG00000264187, ENSG00000266969, ENSG00000267604, ENSG00000267751, ENSG00000269921, ENSG00000271980, ENSG00000273432, ENSG00000277599, ENSG00000278050, ENSG00000278144, EPCIP-AS1, EPRS1, ETFRF1, EWSR1, FAAP100, FAHD1, FAM133B, FAM21EP, FAM229B, FARS2-AS2, FBXO31, FBXO33, FDFT1,
FEM1B, FH, FKBP15, FKTN, FKTN-AS1, FLCN, FMC1, FMC1-LUC7L2, FNBP4, FNDC3A, FOS, FRAT1, FRAT2, FRG1, FRG1-DT, FUS, G6PC3, GABARAPL1, GADD45B, GALNS, GBA1, GBA1LP, GET4, GGCX, GHET1,
GLA, GLMP, GLOD4, GNAI3, GNL3, GNS, GOLGA7, GOLM2, GPR173, GPSM3, GRN, GSDME, GTF2H1, GTF3C3, GTPBP6, GUCD1, GUSB, GUSBP1, H2AC8, H3C9P, H4C8, HAGH, HARBI1, HAUS8, HAX1,
HDAC2, HDAC4, HDAC4-AS1, HEXA, HEXA-AS1, HEXIM1, HJV, HM13, HMGN4, HMGXB4, HNRNPH2, HOXB7, HPS5, HRCT1, HS2ST1, HSPA6, HSPBAP1, HTATSF1, HTD2, HYAL2, IARS1, IFT122, IFT52, IGF2BP3, ILF2,
ILF3, ILF3-DT, IMP4, IPO4, IPO8, ISLR2, ITFG1, ITGA7, ITGB3BP, JRK, JRKL, KAT5, KCTD10, KDM4C, KDSR, KIAA2013, KIFBP, KLHL12, KLHL21, KNL1, LACTB, LAMP1, LASP1, LEO1, LINC00687,
LINC00921, LINC01605, LINC01623, LINC01775, LINC01962, LINC02380, LINC02453, LINC02739, LINC03126, LINS1, LOC102723834, LOC105376805, LOC107986277, LOC124900275, LOC124901355, LOC124902769, LOC124904795, LOC127814295, LONP1, LOXL3, LRP3, LRP6, LRRC41, LSG1, LSM4,
LTA4H, LTBP1, LUC7L2, MAP1LC3A, MAP1LC3B, MAP4K1, MAPK6, MAPK6-DT, MARCHF8, MBD3L1, MBD4, MBTD1, MCM8-AS1, MCOLN1, MCRIP2, MCTS1, MCTS2, MED16, MEMO1, METTL13, METTL15, METTL26, METTL3, MFSD1, MGME1,
MIR3124, MIR3912, MIR4439, MIR4521, MIR4754, MIR5087, MKS1, MORC2, MPC1, MRFAP1, MRFAP1L1, MRM3, MROH8, MRPL13, MRPL15, MRPS14, MRPS16, MRPS18A, MTBP, MTERF3, MTHFR, MVP, MYL12-AS1, MYL12B, MYNN,
MYO9A, MYO9B, MZF1, NAA30, NAALADL2, NAGPA, NAPA, NCOA5, NCOA7, NDUFB1, NDUFS5, NDUFS7, NDUFV2-AS1, NEAT1, NEMF, NEURL2, NEURL4, NOAZFP, NOCT, NOL6, NPM1, NPTN, NR1H2, NR6A1, NRDE2,
NSMCE2, NTMT1, NTNG1, NUDT9, NUF2, NUP54, OSGEP, OXR1, P2RX4, PAMR1, PARGP1, PARP2, PAXBP1, PAXIP1, PAXIP1-DT, PBRM1, PCNX4, PCNX4-DT, PDPR, PDPR2P, PDSS2, PDXDC1, PFDN4, PHAF1, PHKB,
PHRF1, PIGK, PIK3R3, PIP4P1, PKN2, PLAA, PLD3, PLEKHG2, PLOD1, PLXDC1, PMP22, PNN, POLG, POLG-DT, POLR1A, POLR1G, POLR2J4, POLR2L, POLR3E, POR, PPEF1, PPP1R13L, PPP5C, PPP6R1, PPP6R3,
PRDM8, PREPL, PRKCE, PRKCI, PRMT5, PRMT5-DT, PRPF40A, PSIP1, PSMA1, PSMB3, PSMB6, PSMF1, PTCD3, PTDSS1, PUM1, PUM3, RAB11A, RAD52, RAD9A, RALBP1, RALGAPA1, RBM25, RBM33, RBM33-DT, RBM39,
REXO4, RFC3, RGS5, RHBDD3, RHOBTB3, RIC8A, RIMOC1, RIOK2, RITA1, RN7SL1, RN7SL2, RN7SL3, RNA5SP304, RNASE11, RNASE4, RNASEK, RNASEK-C17orf49, RNF111, RNF24, RNF34, RNF7, RNPS1, RNU2-2, RNU6-1, RNU6-2,
RNU6-9, RNU6ATAC, RNVU1-21, RNVU1-31, RNY1, RNY3, RNY4, RPA2, RPL23, RPL23AP79, RPL3, RPN2, RPP14, RPPH1, RPS15, RPS16, RPS27AP6, RPS29, RPS3A, RPS5, RPUSD4, RRAGB, RRAGC, RRAGC-DT, RSRP1,
SACM1L, SAP30BP-AS1, SDHAP2, SELENOF, SELENOW, SENP8, SGO1, SGTA, SH3BP5L, SHF, SHPK, SIRAL1, SLC25A37, SLC25A44, SLC31A1, SLC35A5, SLC35B2, SLC35E2B, SLC36A1, SLC38A7, SLC44A1, SLC49A4, SLFN5, SMARCC2, SMC3,
SMCR8, SNORA21, SNORD13, SNORD2, SNORD43, SNRPA, SNRPB, SNRPD3, SNX21, SNX5, SNX8, SOCS5, SOD2, SOX2-OT, SPG21, SPNS1, SPPL3, SQOR, STK35, STMN1, STX4, SUPT5H, TADA3, TAF11, TAF13,
TAF5, TAFAZZIN, TBC1D23, TBC1D8, TCP11L2, TERF1, TGDS, TIA1, TIGD5, TIMM23, TLN2, TMEM127, TMEM259, TMEM260, TMEM273, TMEM50A, TMTC3, TOMM7, TOP3A, TPP1, TRAPPC2L, TREX1, TRIM41, TRIM47, TRPM8,
TSEN2, TSPAN4, TTI2, TUBE1, TXLNA, TXNDC15, TXNL1, UBE2I, UBE2Q1, UBE3B, UBR1, UBXN4, UFD1, UNC50, UQCC6, UQCRC2, UQCRH, USP3, USP5, USP9X, UTP14A, UTP18, UTP25, UVRAG, VAMP8,
Vault-3, VCAN, VIM, VMA22, VPS11, VPS13B, VPS13B-DT, VPS33A, VTI1A, VTRNA1-1, VTRNA1-2, VTRNA1-3, VTRNA2-1, VWA8, VWA8-AS1, WASHC2A, WASHC2C, WASHC2FP, WASHC5, WBP4, WDR7, WDR74, WDR81, WFDC3, WRAP53,
WWP2, YBX1, YLPM1, YY1AP1, Y_RNA, Z95114.4, Z98752.4, ZBTB40, ZC3H15, ZDHHC2, ZDHHC6, ZEB1, ZEB1-AS1, ZFAND5, ZMAT2, ZNF219, ZNF263, ZNF292, ZNF34, ZNF446, ZNF45, ZNF507, ZNF839, ZNF862, ZNHIT6,
ZZEF1, ZZZ3
